Gene set: Mad-Max complex
Species: Homo sapiens
Database: Enrichr library Jensen COMPARTMENTS
Set type: proteins located in a subcellular compartment
Resource: http://compartments.jensenlab.org/

Genes (19):
- HDAC8 (histone deacetylase 8)
- NCOR1 (nuclear receptor corepressor 1)
- MYC (MYC proto-oncogene, bHLH transcription factor)
- SIN3A (SIN3 transcription regulator family member A)
- HDAC2 (histone deacetylase 2)
- ID2 (inhibitor of DNA binding 2)
- CST8 (cystatin 8)
- NCOR2 (nuclear receptor corepressor 2)
- MXI1 (MAX interactor 1, dimerization protein)
- ODC1 (ornithine decarboxylase 1)
- HTT (huntingtin)
- ATN1 (atrophin 1)
- MNT (MAX network transcriptional repressor)
- MAX (MYC associated transcriptional regulator X)
- CSNK2A1 (casein kinase 2 alpha 1)
- MXD1 (MAX dimerization protein 1)
- HDAC3 (histone deacetylase 3)
- CCND2 (cyclin D2)
- HDAC1 (histone deacetylase 1)
